Organism: Mus musculus
Source: DIANA-TarBase v9

Targets supported by HITS-CLIP (5):
- Card11 (caspase recruitment domain family, member 11)
- Rock2 (Rho-associated coiled-coil containing protein kinase 2)
- Tmem59 (transmembrane protein 59)
- Fmnl2 (formin-like 2)
- Il6ra (interleukin 6 receptor, alpha)

microRNA: mmu-miR-7037-3p
